# molybdenum cofactor deficiency type A

Organism: Caenorhabditis elegans
Source: Alliance of Genome Resources disease annotations
Evidence codes: IEA electronic annotation

A molybdenum cofactor deficiency that has material basis in homozygous or compound heterozygous mutation in the MOCS1 gene on chromosome 6p21.

Associated genes (2):
- F49H6.5 (GTP 3',8-cyclase): implicated via orthology, IEA based on MOCS1 (Hsa), Mocs1 (Mmu)
- moc-5 (GTP 3',8-cyclase): implicated via orthology, IEA based on MOCS1 (Hsa), Mocs1 (Mmu)

Identifier: DOID:0111164
Synonyms: combined deficiency of sulfite oxidase, xanthine dehydrogenase and aldehyde oxidase type A; MOCODA; MOCOD type A; molybdenum cofactor deficiency, complementation group A; SULFITE OXIDASE DEFICIENCY DUE TO MOLYBDENUM COFACTOR DEFICIENCY TYPE A
Parent terms: is a molybdenum cofactor deficiency
